GO term: gluconate transmembrane transport
Species: Mus musculus
Database: Gene Ontology annotations
Description: The process in which gluconate is transported across a membrane. Gluconate is the aldonic acid derived from glucose.
Identifier: GO:0035429
Synonyms: gluconate membrane transport
Parent terms: is a carbohydrate transmembrane transport; is a aldonate transmembrane transport
Aspect: biological process
Evidence codes: IDA direct assay

Genes annotated directly (1):
- Slc26a7 (solute carrier family 26, member 7): involved in, IDA PMID:15591059
